# 3-demethoxyubiquinol 3-hydroxylase activity

Organism: Macaca mulatta
Source: Gene Ontology annotations
Aspect: molecular function
Evidence codes: IEA electronic annotation

Catalysis of the reaction: a 6-methoxy-3-methyl-2-all-trans-polyprenyl-1,4-benzoquinol + donor-H2 + O2 = acceptor + a 3-demethylubiquinol + H2O.

Genes annotated directly (1):
- COQ7 (coenzyme Q7, hydroxylase): enables, IEA

Identifier: GO:0008682
Parent terms: is a monooxygenase activity; is a oxidoreductase activity, acting on paired donors, with incorporation or reduction of molecular oxygen
